double-stranded RNA binding
Candida tropicalis MYA-3404, Gene Ontology annotations

Binding to double-stranded RNA.

Identifier: GO:0003725
Synonyms: dsRNA binding
Parent terms: is a RNA binding
Aspect: molecular function
Evidence codes: IEA electronic annotation

Genes annotated directly (3):
- CDL1 (Cdl1p): enables, IEA
- DCR1 (ribonuclease III): enables, IEA
- MRPL3 (mitochondrial 54S ribosomal protein mL44): enables, IEA
